Organism: Homo sapiens
Source: DSigDB
Evidence: text mining of abstracts

Genes named with it (193):
- AATF: PMID 22473869, 24228074, 21556678, 21163235, 25004278, 21159131
- ABCA1: PMID 19892847, 20595220, 20595220, 21417795, 22749998, 23846804
- ABCC2: PMID 21063755, 23612356, 23562342, 24909372, 20367534, 22186618
- ABCC3: PMID 21460414, 24909372, 24909372, 20367534, 19940267, 24151358
- ABCG1: PMID 21417795, 23846804, 22363809, 21102330, 24007717, 20860464
- ABCG2: PMID 21091277, 21884024, 21425956, 23443754, 25084202, 22788770
- ABCG8: PMID 20235787, 22882727, 24401228, 21437027, 24463082, 24463082
- ACACA: PMID 24474185, 24633723, 24681960, 24682252, 22419582, 21497705
- ACE: PMID 24105892, 20156362, 20458829, 22457480, 23564325, 22980311
- ACHE: PMID 23836439, 24831484, 24623264, 21193043, 24825616, 22552896
- ACKR5: PMID 24135266, 23817506, 21419111, 21419111, 21309808, 22666863
- ACSM3: PMID 19921470, 20934152, 24455690, 22820095, 21826581, 21125471
- AGT: PMID 24210690, 22829804, 22505982, 21509039, 20489687, 21079818
- AKR1B1: PMID 24531695, 20561719, 19953500, 20184087, 22333565, 21984972
- ALB: PMID 22089805, 22648653, 23311213, 21918593, 23889721, 20056802
- APOA1: PMID 20195290, 23187951, 21458815, 21193151, 23089925, 23080092
- APOB: PMID 20508521, 21418033, 21418033, 21262787, 20707601, 23776359
- APOE: PMID 24165683, 21705182, 21867541, 23100282, 22331829, 20339536
- APP (amyloid beta precursor protein): PMID 19782682, 22289560, 22205103, 20472556, 20472556, 24228074
- AQP2: PMID 23852332, 23852332, 21511701, 21511701, 21858457, 21858457
- ARCN1: PMID 21729761, 23999698, 22552103, 22542411, 20977805, 23142156
- ARSA: PMID 20452619, 22228165, 20304347, 24559641, 20642101, 23793523
- ATP4A: PMID 21806563, 23165917, 23964290, 21030701, 24236472, 21883990
- ATP8A2: PMID 19916706, 21593473, 22222818, 22349292, 23251371, 23367660
- AURKB: PMID 24907602, 23354132, 21671887, 19883640, 22927251, 22520230
- BCL2: PMID 23821030, 22668016, 23391769, 20852871, 22134829, 23924855
- BEST1: PMID 19880111, 22089805, 24628528, 24225199, 23631177, 24338543
- BTF3P11: PMID 20727867, 22773564, 23916080, 23018352, 22222370, 23154180
- CAD: PMID 24212293, 24267226, 23088806, 22364258, 21418030, 22059781
- CASP3: PMID 22102458, 23212095, 23295770, 19932975, 21558089, 22749998
- CASP8: PMID 19432822, 23434428, 22974127, 21977987, 20045437, 21910007
- CAV3: PMID 20360620, 20360620, 22683596, 21214553, 21968328, 21605334
- CBL (Cbl proto-oncogene): PMID 20303881, 24092354, 24894768, 23701370, 21224503, 21268089
- CCL5: PMID 21493317, 22835616, 24236948, 24118494, 22915623, 22583375
- CCN2: PMID 21173520, 22286441, 23527830, 21833028, 22712078, 23276663
- CD4: PMID 23537702, 23085245, 21681055, 20216298, 24771483, 23042198
- CD40: PMID 21844396, 20205645, 21742271, 23983803, 24530965, 23076801
- CD40LG (CD40 ligand): PMID 21208687, 22807641, 20205645, 19631970, 21742271, 21216561
- CDC42: PMID 20424337, 23559002, 21174002, 23334894, 24528599, 20205716
- CDH5: PMID 21045210, 22659162, 22659162, 24028293, 24028293, 21666443
- CDT1: PMID 23911231, 25084202, 23612356, 20712525, 22788770, 22788770
- CEACAM1: PMID 24934344, 23214015, 20564244, 21901984, 22399266, 23640858
- CETP (cholesteryl ester transfer protein): PMID 20738227, 23565387, 24786356, 21270844, 22089718, 24452615
- CHDH: PMID 24452112, 21539146, 20716235, 21130802, 20126967, 24119287
- COX8C (cytochrome c oxidase subunit 8C): PMID 22928729, 21933863, 22789904, 22689023, 21247357, 24477821
- CXCL12: PMID 23240923, 23240923, 24834915, 23369699, 23991206, 24582769
- CXXC1: PMID 21109955, 23916080, 20396353, 20167508, 24307429, 21076490
- CYCS: PMID 22144727, 23130901, 20043868, 23661227, 20558777, 19432822
- CYGB: PMID 20516252, 24156555, 22616871, 22419147, 24825411, 24790817
- CYP2B6: PMID 20208389, 23102978, 21384516, 24430948, 21697463, 20551241
- CYP2C8: PMID 23036280, 23428009, 21030701, 20739906, 22417713, 22417713
- CYREN: PMID 20431290, 22382909, 20494361, 21232890, 21164134, 20936925
- DDR2: PMID 22052777, 24800150, 23193954, 23662193, 22058152, 23977975
- DECR1 (2,4-dienoyl-CoA reductase 1): PMID 23085091, 22725250, 24111702, 23372924, 22675445, 23435541
- DHFR: PMID 21057221, 20948309, 23147595, 20599603, 21671887, 22336458
- DIANPH: PMID 21742396, 24198049, 20236720, 20727867, 20440278, 20440278
- DLD: PMID 23647778, 21636071, 22018642, 22417713, 22150462, 24682252
- EDN1: PMID 22392066, 22392066, 24904422, 20368479, 22234053, 21677436
- EGF (epidermal growth factor): PMID 21327931, 22456425, 21533791, 23239741, 21688263, 23806820
- EGFR: PMID 24849046, 21245384, 21688263, 24631288, 20838437, 21398618
- ENG: PMID 21187414, 23749761, 24503248, 21262447, 20156938, 22888169
- EPHB2: PMID 22058152, 21368320, 23147173, 24367099, 20512931, 21956776
- ERBB2: PMID 21388549, 20334616, 21944947, 21803026, 24676773, 23578727
- ESR1: PMID 24531781, 23694994, 21813413, 20359358, 20729289, 21324392
- F3: PMID 23636247, 24422578, 22886473, 23281161, 19921475, 23740299
- F9: PMID 24784951, 22470429, 23213626, 21081835, 23240807, 19631970
- FES: PMID 22407328, 22418893, 22843692, 23935198, 21873557, 21873557
- FLT1: PMID 23749761, 22083058, 24503248, 21262447, 21173016, 20838437
- FN1: PMID 21395587, 22302208, 23250325, 23276663, 20463291, 21362314
- FOXP3: PMID 23537702, 20408897, 24565076, 20016464, 23531479, 24498870
- FTH1: PMID 21732624, 23190063, 24281370, 22493980, 24373748, 22378787
- GCG: PMID 23525426, 23525426, 24907219, 23809765, 22615610, 22629789
- GCK: PMID 20938462, 21571344, 20073066, 22270166, 22224345, 21167804
- GJA1: PMID 23978459, 20601591, 21670990, 24623738, 21224503, 21224503
- GLI2: PMID 22222818, 19733353, 21899916, 23935198, 23944632, 23452433
- GPX1: PMID 20122576, 23092657, 19786892, 19841160, 21863747, 24263076
- GYPE: PMID 21460414, 19794410, 19794410, 19794410, 19794410, 24894768
- HBB: PMID 20070387, 22626873, 22031509, 20453503, 22768887, 19843293
- HEBP1: PMID 24801208, 20864107, 20417615, 21851178, 23223429, 22271002
- HLP: PMID 22243420, 22442638, 22422642, 24256019, 23589735, 23911231
- HMGCR: PMID 23696639, 23696639, 20446903, 22985805, 19343539, 20843083
- HMOX1: PMID 21840000, 21840000, 21447045, 21447045, 22689023, 24623738
- HRAS (HRas proto-oncogene, GTPase): PMID 21849660, 21327931, 21680706, 21688263, 24022031, 21292498
- HSD11B1 (hydroxysteroid 11-beta dehydrogenase 1): PMID 21122684, 21722900, 23420445, 23181419, 20532440, 24950673
- ICAM1: PMID 22520621, 22245985, 21226277, 23701370, 21108528, 24423094
- IFNA1: PMID 21047568, 21440087, 21856936, 20506142, 22537858, 24720535
- IFNB1: PMID 22899744, 20626428, 21154395, 21742556, 21163235, 20526818
- IFNG: PMID 21163235, 19813190, 19813190, 20440076, 24554037, 20226696
- IGFBP1: PMID 20426845, 22231975, 20939014, 21839782, 23715723, 23080092
- IGLL1: PMID 21731566, 22362846, 22174166, 20226558, 22431864, 23408148
- IGLL3P: PMID 20211320, 21334020, 24452083, 22179944, 24528215, 22877813
- IL10: PMID 20016464, 21505753, 21601592, 22520621, 21163235, 23055522
- IL18: PMID 24725831, 23944632, 21978689, 22520542, 20666265, 20666265
- IL1B (interleukin 1 beta): PMID 20414574, 20417291, 20417291, 23456570, 19800637, 19948880
- IL2: PMID 23950601, 21505753, 21108528, 21372302, 20676966, 19046782
- IL27: PMID 22956509, 24565076, 20684142, 24159421, 24498870, 23722419
- IL4: PMID 24269182, 23244652, 21978689, 23042198, 23042198, 22613653
- IL6: PMID 23466655, 19763871, 21460414, 22910717, 22785006, 22367427
- INS: PMID 21897230, 22818818, 24534533, 20722678, 20687048, 24874977
- IRF6: PMID 21584495, 20086063, 21778416, 23747588, 24117880, 20158569
- ISYNA1: PMID 23262496, 22732653, 20086063, 20086063, 21130456, 23091284
- ITGB2: PMID 21037509, 21441352, 21330348, 23250325, 23590933, 22949548
- JAK2 (Janus kinase 2): PMID 21502705, 23415024, 23157224, 20687877, 24422454, 24489959
- KDR: PMID 20484899, 20395233, 23212095, 20155363, 20211468, 22214900
- KIF6: PMID 23979174, 23568333, 22914592, 24587901, 22192511, 21943003
- KLF2 (KLF transcription factor 2): PMID 24422578, 20494899, 25010049, 22989565, 20737288, 24801208
- KRT5: PMID 21480313, 24211149, 23186404, 19882233, 24393340, 22243480
- KRT6B (keratin 6B): PMID 21810695, 24681960, 24836125, 24650199, 21774822, 21390048
- LDHA: PMID 23918904, 20452068, 21545622, 23218783, 19841160, 21255539
- LEP (leptin): PMID 20508298, 20413879, 21537437, 21643812, 23542580, 22863535
- LNPEP: PMID 23665030, 24886532, 21679141, 24518598, 21352095, 20339536
- LPA (lipoprotein(a)): PMID 23903772, 24952151, 24509273, 22230323, 22192511, 23100282
- LPL: PMID 24401228, 21122694, 22810051, 22810051, 22304839, 22458582
- MAPK3: PMID 20551324, 25001623, 20614159, 23429584, 23558220, 23558220
- MCL1: PMID 22995518, 24797675, 20737288, 22294184, 22405819, 24285296
- MMEL1: PMID 24857190, 21740551, 21467120, 22926034, 20721515, 23675745
- MMP1: PMID 18722681, 19797126, 20417291, 20034937, 20626027, 19485936
- MMP13: PMID 21720458, 20417291, 20417291, 20034937, 20626027, 19485936
- MMP2: PMID 23913656, 23908632, 20889295, 24926188, 22012208, 21700485
- MMP3: PMID 21863259, 21863259, 22441579, 22684544, 20607595, 24854110
- MMP9: PMID 24397933, 24397933, 23913656, 22640405, 20508068, 20152231
- MPO: PMID 23677263, 21053005, 21309808, 22455735, 21635264, 25020635
- MTOR: PMID 19485918, 20375271, 22788941, 22356678, 22256788, 24184927
- MTR: PMID 21908483, 21944259, 22289560, 22161428, 22132325, 21921071
- NDUFA2: PMID 24241246, 21985375, 22088250, 20526818, 22901757, 24253250
- NELFCD: PMID 21889126, 20980971, 23438957, 20016464, 22890678, 20684142
- NFKB2: PMID 20041839, 20714791, 24075743, 22694979, 20074254, 21173016
- NFKBIL1: PMID 20045601, 21063755, 22462750, 24855184, 20516252, 21884024
- NHS: PMID 22829660, 24653317, 21847445, 21546385, 21685482, 23305478
- NONO: PMID 20329588, 23558220, 23944632, 22074824, 23159926, 20659230
- NR3C2: PMID 24976062, 21532114, 23700039, 21029134, 24603219, 20689987
- NSG1: PMID 21057221, 24002330, 20876807, 23936432, 22294184, 20946258
- OPTN: PMID 23070088, 22910717, 20870757, 20205645, 25010049, 21505753
- P2RY2: PMID 22222818, 21392639, 21392639, 21994073, 22074824, 24451147
- PARP2: PMID 24450639, 20464445, 19432822, 23449454, 24846270, 20298590
- PCNA: PMID 23941653, 22353776, 22592772, 20338109, 21094864, 22294184
- PCSK9: PMID 23768860, 24533584, 23578468, 22907332, 24529132, 23386099
- PGD: PMID 20190699, 23846804, 23612356, 20196737, 22510808, 21069265
- PGP: PMID 20832877, 24880141, 24582560, 22336458, 20837358, 23686733
- PHETA1: PMID 23386599, 22353776, 21809732, 21206629, 20227438, 22306845
- PITX1: PMID 20494361, 23719587, 24632965, 24578830, 22972399, 21464051
- PLA2G15: PMID 20470680, 24792742, 21470166, 22341697, 22152281, 24790814
- PLA2G7: PMID 24513482, 24513482, 22202492, 21870060, 21870060, 20425268
- PLAT: PMID 22135769, 20090317, 20411804, 21688044, 21688044, 22261711
- PLXNA3: PMID 24156645, 21685482, 20127896, 21783169, 23141499, 22248680
- PNPLA3: PMID 23902899, 23002087, 24095632, 19896734, 22807641, 25070472
- POLD4: PMID 22904272, 21952298, 20219644, 21964955, 20818494, 21874649
- POMC: PMID 19922451, 24146616, 21918126, 22492974, 21237288, 24428962
- PON2: PMID 22172068, 23739642, 24810608, 21640098, 24024670, 23608227
- POTEF: PMID 19930424, 20427495, 20627192, 20627192, 23517776, 23251572
- PPARA: PMID 21459726, 21757465, 19915805, 19225884, 24463082, 19683050
- PPARG: PMID 20236716, 21775390, 23167147, 21283543, 21459726, 23493799
- PPIG: PMID 20581681, 21342078, 24140730, 20178046, 22227917, 21264118
- PRDX2: PMID 21262010, 22353776, 19879695, 20642861, 21816418, 22799578
- PTEN: PMID 23623999, 20578043, 23973711, 21994073, 20060890, 22074824
- PTGS1: PMID 21750557, 22907227, 21680706, 23279934, 19946014, 23352311
- PTH (parathyroid hormone): PMID 19763871, 21132409, 21132409, 23226566, 24516690, 21212164
- PTK2B (protein tyrosine kinase 2 beta): PMID 21132409, 21624609, 23768697, 21968328, 21673076, 24184716
- RAC1: PMID 23085091, 22949700, 23411415, 23640485, 21486274, 21486274
- RAP1A: PMID 22120639, 20018177, 21839782, 22144680, 21503955, 21233409
- RAPGEF5: PMID 22160646, 21704236, 22344513, 24158983, 20203167, 21080348
- RETN: PMID 21537437, 21889144, 22554600, 22223218, 22956052, 21673076
- RHO: PMID 21457486, 20155363, 20598021, 20381857, 22588660, 20566666
- RNASEH2A: PMID 20619839, 21176401, 20034462, 19046782, 24657892, 23717538
- ROCK1: PMID 20460153, 20378830, 22904272, 20408897, 22289549, 22365145
- ROS1: PMID 24754008, 24388572, 22365145, 21130456, 21874649, 23661227
- RYR1: PMID 22462750, 20489141, 24004537, 24004537, 21386754, 21386754
- SELE: PMID 23751018, 21870174, 21780656, 22245985, 24176230, 20199786
- SERPINA5: PMID 22222418, 22304310, 23983773, 24924458, 20217203, 21967674
- SERPINB2: PMID 22807641, 22367427, 22406002, 22406002, 22520621, 23276528
- SHBG: PMID 23602289, 22502765, 23536999, 20706136, 21577100, 20383650
- SLC25A20: PMID 21395534, 20843566, 24296319, 21283543, 21486281, 21476904
- SLC7A1: PMID 22694979, 23406743, 20151195, 21561620, 22547992, 22130356
- SLCO1A2: PMID 20516252, 23115084, 21278488, 21846839, 21710988, 22216116
- SLCO2B1: PMID 23115084, 21278488, 21710988, 22337717, 21520088, 20367534
- SPRR2A: PMID 23877985, 23158460, 20021622, 24775383, 23520239, 18789548
- SREBF2: PMID 24465397, 24516236, 21262787, 22355094, 19915177, 24768901
- STAT3: PMID 21502705, 23130901, 23130901, 20158569, 22835616, 25084174
- TAOK1: PMID 24135266, 24075743, 23678211, 22302208, 20060890, 21481872
- TIMP2: PMID 23913656, 21448567, 24854110, 21276150, 19539384, 22492974
- TLR4: PMID 22291822, 21903856, 21903856, 20714791, 20714791, 22547143
- TNF: PMID 22785006, 23560148, 22348488, 20588182, 20588182, 23566246
- TP53: PMID 22265415, 21950815, 24157868, 20508068, 23583370, 22710979
- TPM3: PMID 21182475, 21323473, 24222265, 23469913, 24870549, 21418029
- TRAPPC9: PMID 20536457, 20196431, 22280336, 24119287, 20833152, 20145343
- TSC1: PMID 20060890, 23426956, 23426956, 23426956, 23947572, 23947572
- VCAM1: PMID 22956509, 22956509, 21797102, 21780656, 22245985, 23408148
- VDR: PMID 21625105, 20184087, 23226566, 21185021, 23896214, 24936255
- VEGFA: PMID 22574978, 22732653, 21035354, 19621388, 21301413, 24718046
- WDTC1: PMID 24857190, 22934084, 21883990, 22337717, 24049520, 21359066
- XDH: PMID 19962701, 24282730, 24441744, 19539384, 20306272, 23608227
- ZMPSTE24: PMID 23361241, 20458013, 20458013, 20458013, 20458013, 22706480
- ZNF273: PMID 24159791, 21505026, 19929592, 22705092, 22219100, 23246165

Compound: cerivastatin
